Relations of Homo sapiens ADGRE5 in curated interaction databases, through Pathway Commons

ADGRE5 interacts with ACAD9 (BioGRID) [PMID 33961781]; ACKR2 (BioGRID) [PMID 33961781]; ADARB1 (IntAct/BioGRID) [PMID 28514442, 33961781]; ADGRE2 (BioGRID) [PMID 28514442, 33961781]; AFG2B (BioGRID) [PMID 33961781]; ALG6 (IntAct/BioGRID) [PMID 28514442, 33961781]; ANKRD13A (BioGRID) [PMID 33961781]; ARL6IP6 (BioGRID) [PMID 33961781]; ATP13A1 (BioGRID) [PMID 33961781]; ATP1A3 (BioGRID) [PMID 33961781]; ATP2C1 (BioGRID) [PMID 33961781]; B3GAT3 (BioGRID) [PMID 33961781]; B4GALT7 (IntAct/BioGRID) [PMID 28514442, 33961781]; B4GAT1 (BioGRID) [PMID 33961781]; BACE2 (IntAct/BioGRID) [PMID 28514442]; BET1 (IntAct/BioGRID) [PMID 28514442, 33961781]; C5AR1 (BioGRID) [PMID 33961781]; CACNG1 (BioGRID) [PMID 33961781]; CANX (BioGRID) [PMID 35271311]; CD55 (IntAct/HPRD) [PMID 10540231, 11297558]; CD81 (IntAct) [PMID 32900848]; CD9 (IntAct) [PMID 26686862]; CDC42 (BioGRID) [PMID 31871319]; CERS6 (BioGRID) [PMID 33961781]; CHRNB4 (BioGRID) [PMID 33961781].
ADGRE5 interacts with CLDND1 (BioGRID) [PMID 33961781]; CLEC2D (BioGRID) [PMID 33961781]; CLPTM1L (BioGRID) [PMID 33961781]; CMTM6 (BioGRID) [PMID 33961781]; CUL3 (BioGRID) [PMID 35563538]; CYP2C9 (IntAct/BioGRID) [PMID 28514442, 33961781]; ECPAS (BioGRID) [PMID 33961781]; ECSIT (BioGRID) [PMID 33961781]; ENTPD2 (BioGRID) [PMID 33961781]; ERMP1 (BioGRID) [PMID 33961781]; EXTL3 (IntAct/BioGRID) [PMID 28514442]; FDFT1 (IntAct/BioGRID) [PMID 28514442, 33961781]; FFAR1 (BioGRID) [PMID 33961781]; FUT8 (BioGRID) [PMID 33961781]; FZD7 (BioGRID) [PMID 33961781]; GLT8D1 (IntAct/BioGRID) [PMID 28514442, 33961781]; GNB2 (IntAct/BioGRID) [PMID 28514442]; GOLGA5 (BioGRID) [PMID 33961781]; GOLT1B (IntAct/BioGRID) [PMID 26496610, 33961781]; GPR35 (BioGRID) [PMID 33961781]; GPR89A (IntAct/BioGRID) [PMID 28514442, 33961781]; GPR89B (BioGRID) [PMID 28514442, 33961781]; GPRC5B (IntAct/BioGRID) [PMID 28514442, 33961781]; GPRC5C (BioGRID) [PMID 33961781]; HBEGF (BioGRID) [PMID 33961781].
ADGRE5 interacts with HMOX1 (IntAct/BioGRID) [PMID 28514442]; HNRNPD (BioGRID) [PMID 15231747]; IPO8 (BioGRID) [PMID 33961781]; IPPK (IntAct/BioGRID) [PMID 28514442, 33961781]; JPH1 (IntAct/BioGRID) [PMID 28514442, 33961781]; KIAA2013 (BioGRID) [PMID 33961781]; KNL1 (IntAct/BioGRID) [PMID 26496610]; LEMD2 (IntAct/BioGRID) [PMID 28514442, 33961781]; LILRB4 (BioGRID) [PMID 33961781]; LPAR1 (IntAct/BioGRID) [PMID 26186194, 28514442, 33961781]; MAOB (BioGRID) [PMID 33961781]; MAX (BIND) [PMID 12808131]; MFSD8 (IntAct/BioGRID) [PMID 28514442, 33961781]; MT-ND4 (BioGRID) [PMID 33961781]; MT-ND5 (IntAct/BioGRID) [PMID 28514442, 33961781]; MTCH2 (IntAct/BioGRID) [PMID 28514442, 33961781]; MYC (BIND) [PMID 12808131]; NAGPA (IntAct/BioGRID) [PMID 28514442, 33961781]; NDUFA9 (BioGRID) [PMID 33961781]; NDUFAF1 (BioGRID) [PMID 33961781]; NDUFB3 (BioGRID) [PMID 33961781]; NDUFB5 (BioGRID) [PMID 33961781]; NDUFB8 (IntAct/BioGRID) [PMID 28514442, 33961781]; NDUFS4 (BioGRID) [PMID 33961781]; NNT (IntAct/BioGRID) [PMID 28514442, 33961781].
ADGRE5 interacts with NRAS (IntAct/BioGRID) [PMID 28514442]; NTSR1 (BioGRID) [PMID 33961781]; OCLN (BioGRID) [PMID 33961781]; OPALIN (BioGRID) [PMID 33961781]; OR1D4 (BioGRID) [PMID 33961781]; P2RY1 (BioGRID) [PMID 33961781]; P2RY2 (BioGRID) [PMID 33961781]; PIGG (IntAct/BioGRID) [PMID 28514442, 33961781]; PIGO (BioGRID) [PMID 33961781]; PLEKHA4 (BioGRID) [PMID 31091453]; POTEF (IntAct/BioGRID) [PMID 28514442, 33961781]; PSEN1 (BioGRID) [PMID 33961781]; PTDSS2 (BioGRID) [PMID 33961781]; RAC1 (BioGRID) [PMID 31871319]; RAC3 (BioGRID) [PMID 31871319]; RFT1 (BioGRID) [PMID 33961781]; RHOA (BioGRID) [PMID 31871319]; RHOB (BioGRID) [PMID 31871319]; RHOC (BioGRID) [PMID 31871319]; RHOF (BioGRID) [PMID 31871319]; RHOG (BioGRID) [PMID 31871319]; RHOH (BioGRID) [PMID 31871319]; RHOJ (BioGRID) [PMID 31871319]; RHOV (BioGRID) [PMID 31871319]; RND2 (BioGRID) [PMID 31871319].
ADGRE5 interacts with S1PR4 (BioGRID) [PMID 33961781]; SCAMP3 (BioGRID) [PMID 33961781]; SCN4A (BioGRID) [PMID 33961781]; SERINC1 (IntAct/BioGRID) [PMID 28514442, 33961781]; SERINC2 (BioGRID) [PMID 33961781]; SGCA (BioGRID) [PMID 33961781]; SGCZ (BioGRID) [PMID 33961781]; SLC1A1 (BioGRID) [PMID 33961781]; SLC29A1 (IntAct/BioGRID) [PMID 28514442, 33961781]; SLC30A7 (BioGRID) [PMID 33961781]; SLC39A14 (BioGRID) [PMID 33961781]; SLC4A2 (BioGRID) [PMID 33961781]; SRC (IntAct) [PMID 17474147]; SURF4 (BioGRID) [PMID 33961781]; SYNGR1 (BioGRID) [PMID 33961781]; SYNGR2 (IntAct/BioGRID) [PMID 28514442, 33961781]; TFAP2C (IntAct) [PMID 24835590]; TGOLN2 (BioGRID) [PMID 35696571]; TM9SF1 (BioGRID) [PMID 33961781]; TMED1 (BioGRID) [PMID 33961781]; TMEM106A (BioGRID) [PMID 33961781]; TMEM120B (IntAct/BioGRID) [PMID 28514442, 33961781]; TMEM161A (BioGRID) [PMID 33961781]; TMEM171 (IntAct/BioGRID) [PMID 26186194, 28514442, 33961781]; TMEM223 (IntAct/BioGRID) [PMID 28514442, 33961781].
ADGRE5 interacts with TMEM252 (BioGRID) [PMID 33961781]; TMEM63B (IntAct/BioGRID) [PMID 26496610, 33961781]; TMEM87A (BioGRID) [PMID 33961781]; TMPPE (IntAct/BioGRID) [PMID 28514442, 33961781]; TNFSF18 (BioGRID) [PMID 33961781]; TNFSF8 (IntAct/BioGRID) [PMID 28514442, 33961781]; TPST1 (IntAct/BioGRID) [PMID 28514442, 33961781]; TRIM25 (BioGRID) [PMID 29117863]; TRIM67 (BioGRID) [PMID 36215168]; TSPAN15 (IntAct/BioGRID) [PMID 26686862, 28514442, 33961781]; TSPAN5 (IntAct) [PMID 26686862]; TTYH1 (BioGRID) [PMID 33961781]; TTYH3 (BioGRID) [PMID 33961781]; UNC93B1 (BioGRID) [PMID 33961781]; UPK1A (IntAct/BioGRID) [PMID 28514442]; UPK2 (BioGRID) [PMID 33961781]; USP11 (BioGRID) [PMID 36490346]; VDAC2 (BioGRID) [PMID 33961781]; VDAC3 (IntAct/BioGRID) [PMID 28514442, 33961781]; VIPR2 (BioGRID) [PMID 33961781]; VIRMA (BioGRID) [PMID 29507755]; VKORC1L1 (BioGRID) [PMID 33961781]; XRN1 (BioGRID) [PMID 15231747]; XYLT2 (BioGRID) [PMID 33961781]; YIF1B (BioGRID) [PMID 33961781].
ADGRE5 interacts with YIPF3 (IntAct/BioGRID) [PMID 28514442, 33961781]; YIPF6 (IntAct/BioGRID) [PMID 28514442, 33961781]; ZACN (BioGRID) [PMID 33961781]; ZDHHC18 (IntAct/BioGRID) [PMID 28514442, 33961781]; ZDHHC21 (IntAct/BioGRID) [PMID 28514442, 33961781].